Organism: Xenopus laevis
Source: Gene Ontology annotations
Aspect: molecular function
Evidence codes: IEA electronic annotation

Genes annotated directly (1):
- XB22062350.L (provisional ortholog of N-acetyltransferase 2 L homeolog): enables, IEA

Further genes annotated to more specific terms (72):
- ing3.L (inhibitor of growth family member 3 L homeolog)
- nat14.S (N-acetyltransferase 14 (GCN5-related, putative) S homeolog)
- acaa1.L (acetyl-CoA acyltransferase 1 L homeolog)
- ep300.S (E1A binding protein p300 S homeolog)
- meaf6.S (MYST/Esa1-associated factor 6 S homeolog)
- pdhx.S (pyruvate dehydrogenase complex component X S homeolog)
- pdhx.L (pyruvate dehydrogenase complex component X L homeolog)
- naa50.L (N(alpha)-acetyltransferase 50, NatE catalytic subunit L homeolog)
- elp3.L
- crebbp.L (CREB binding protein L homeolog)
- crata.L (carnitine O-acetyltransferase a L homeolog)
- gcat.L (glycine C-acetyltransferase L homeolog)
- kat7.L
- nat8l.S (N-acetyltransferase 8 like S homeolog)
- mcm3ap.L (minichromosome maintenance complex component 3 associated protein L homeolog)
- ncoa3.S (nuclear receptor coactivator 3 S homeolog)
- gcat.S (glycine C-acetyltransferase S homeolog)
- taf1.L (TATA-box binding protein associated factor 1 L homeolog)
- nat10.L (N-acetyltransferase 10 (GCN5-related) L homeolog)
- ncoa1.L (nuclear receptor coactivator 1 L homeolog)
- kat2a.S
- nat8.S (N-acetyltransferase 8 gene 1 S homeolog)
- nat14.L (N-acetyltransferase 14 (GCN5-related, putative) L homeolog)
- nat8l.L (N-acetyltransferase 8 like L homeolog)
- sat1.S (spermidine/spermine N1-acetyltransferase 1 S homeolog)
- dlat.L (dihydrolipoamide S-acetyltransferase L homeolog)
- gtf3c4.L (general transcription factor IIIC subunit 4 L homeolog)
- naa40.S (N(alpha)-acetyltransferase 40, NatD catalytic subunit S homeolog)
- naa10.S (N(alpha)-acetyltransferase 10, NatA catalytic subunit S homeolog)
- gnpnat1.L (glucosamine-phosphate N-acetyltransferase 1 L homeolog)
- nat9.L (N-acetyltransferase 9 L homeolog)
- naa10.L (N(alpha)-acetyltransferase 10, NatA catalytic subunit L homeolog)
- nat8.2.L (N-acetyltransferase 8 gene 2 L homeolog)
- naa40.L (N(alpha)-acetyltransferase 40, NatD catalytic subunit L homeolog)
- sat2.L (spermidine/spermine N1-acetyltransferase family member 2 L homeolog)
- ep300.L (E1A binding protein p300 L homeolog)
- fasn.L (fatty acid synthase L homeolog)
- hat1.S
- gtf2b.S (general transcription factor 2B S homeolog)
- kat5.L
- casd1.L (CAS1 domain containing 1 L homeolog)
- casd1.S (CAS1 domain containing 1 S homeolog)
- naa60.L (N(alpha)-acetyltransferase 60, NatF catalytic subunit L homeolog)
- crebbp.S (CREB binding protein S homeolog)
- naa30.S (N(alpha)-acetyltransferase 30, NatC catalytic subunit S homeolog)
- naa30.L (N(alpha)-acetyltransferase 30, NatC catalytic subunit L homeolog)
- nat8.7.S (N-acetyltransferase 8 gene 7 S homeolog)
- gtf2b.L (general transcription factor 2B L homeolog)
- nat8.6.S (N-acetyltransferase 8 gene 6 S homeolog)
- naa20.S (N(alpha)-acetyltransferase 20, NatB catalytic subunit S homeolog)
- naa60.S (N(alpha)-acetyltransferase 60, NatF catalytic subunit S homeolog)
- atat1.L
- crat.S (carnitine O-acetyltransferase b L homeolog)
- sat1.L (spermidine/spermine N1-acetyltransferase 1 L homeolog)
- aanat.L (aralkylamine N-acetyltransferase L homeolog)
- kat2b.S
- lpcat4.S (lysophosphatidylcholine acyltransferase 4 S homeolog)
- chat.L (choline O-acetyltransferase L homeolog)
- kat6a.S
- gnpat.S (glyceronephosphate O-acyltransferase S homeolog)
- hat1.L
- naa50.S (N(alpha)-acetyltransferase 50, NatE catalytic subunit S homeolog)
- nat9.S (N-acetyltransferase 9 S homeolog)
- acat1.L
- aanat.S (aralkylamine N-acetyltransferase S homeolog)
- nat8.3.L (N-acetyltransferase 8 gene 3 L homeolog)
- crat.L (carnitine O-acetyltransferase b L homeolog)
- ncoa1.S (nuclear receptor coactivator 1 S homeolog)
- acat2.L
- acat1.S
- nat8.5.L (N-acetyltransferase 8 gene 5 L homeolog)
- atat1.S

GO term: acetyltransferase activity
Catalysis of the transfer of an acetyl group to an acceptor molecule.
Identifier: GO:0016407
Synonyms: acetylase activity
Parent terms: is a acyltransferase activity, transferring groups other than amino-acyl groups
Child terms with annotated genes: N-acetyltransferase activity (54); O-acetyltransferase activity (8); S-acetyltransferase activity (4); C-acetyltransferase activity (6); tRNA uridine(34) acetyltransferase activity (1)
